Gene set: GOBP_POSITIVE_REGULATION_OF_EXTRACELLULAR_MATRIX_DISASSEMBLY
Species: Mus musculus
Database: MSigDB 2026.2.Mm, GO biological process
Description: positive regulation of extracellular matrix disassembly
Exact source: GO:0090091

Members (14):
Carmil2, Clasp1, Clasp2, Cttn, Ddr2, Fscn1, Il6, Meltf, Pdpn, Plau, Plaur, Sema5a, Stat3, Tgfb2
